# carbonate dehydratase activity

Organism: Saccharomyces cerevisiae S288C
Source: Gene Ontology annotations
Aspect: molecular function
Evidence codes: IBA biological aspect of ancestor; IDA direct assay; IEA electronic annotation

Catalysis of the reaction: hydrogencarbonate + H+ = CO2 + H2O.

Genes annotated directly (1):
- NCE103 (carbonate dehydratase NCE103): enables, IDA PMID:15096093; IDA PMID:15813743; IEA; IBA

Identifier: GO:0004089
Synonyms: carbonic anhydrase activity
Parent terms: is a hydro-lyase activity
